negative regulation of vascular endothelial growth factor receptor signaling pathway
Homo sapiens, Gene Ontology annotations

Any process that stops, prevents, or reduces the frequency, rate or extent of vascular endothelial growth factor receptor signaling pathway activity.

Identifier: GO:0030948
Synonyms: down regulation of vascular endothelial growth factor receptor signaling pathway; down-regulation of vascular endothelial growth factor receptor signaling pathway; downregulation of vascular endothelial growth factor receptor signaling pathway; negative regulation of vascular endothelial growth factor receptor signalling pathway; negative regulation of VEGF receptor signaling pathway; negative regulation of VEGF receptor signalling pathway
Parent terms: is a negative regulation of signal transduction; is a regulation of vascular endothelial growth factor receptor signaling pathway; is a negative regulation of cellular response to growth factor stimulus
Regulates: negatively regulates vascular endothelial growth factor receptor signaling pathway
Aspect: biological process
Evidence codes: IDA direct assay; IEA electronic annotation; IMP mutant phenotype; ISS sequence or structural similarity

Genes annotated directly (11):
- MIR200C (microRNA 200c): acts upstream of, IMP (part of negative regulation of cell migration involved in sprouting angiogenesis) PMID:24205206
- DAB2IP (DAB2 interacting protein): involved in, IMP PMID:19033661; IEA
- HGS (hepatocyte growth factor-regulated tyrosine kinase substrate): involved in, IMP (occurs in brain microvascular endothelial cell) PMID:18977327
- CADM4 (cell adhesion molecule 4): involved in, ISS; IEA
- PDCD6 (programmed cell death 6): involved in, IDA PMID:21893193
- EMILIN1 (elastin microfibril interfacer 1): involved in, ISS (occurs in aortic valve; negatively regulates angiogenesis; part of aortic valve morphogenesis); IEA
- EPN2 (epsin 2): involved in, IMP (occurs in endothelial cell of umbilical vein) PMID:28717225
- HHEX (hematopoietically expressed homeobox): involved in, ISS PMID:15016828
- PTPN1 (protein tyrosine phosphatase non-receptor type 1): involved in, ISS; IEA
- MMRN2 (multimerin 2): involved in, IDA PMID:22020326
- NEDD4 (NEDD4 E3 ubiquitin protein ligase): involved in, ISS; IEA
